GO term: acyltransferase activity, acyl groups converted into alkyl on transfer
Species: Bos taurus
Database: Gene Ontology annotations
Description: Catalysis of the transfer of an acyl group from one compound (donor) to another (acceptor), with the acyl group being converted into alkyl on transfer.
Identifier: GO:0046912
Synonyms: acyltransferase, acyl groups converted into alkyl on transfer; transferase activity, transferring acyl groups, acyl groups converted into alkyl on transfer
Parent terms: is a acyltransferase activity
Child terms with annotated genes: ATP citrate synthase activity (1); hydroxymethylglutaryl-CoA synthase activity (2); malate synthase activity (1); citrate synthase activity (1)
Aspect: molecular function
Evidence codes: IEA electronic annotation

Genes annotated directly (2):
- ACLY (ATP citrate lyase): enables, IEA
- CS (citrate synthase): enables, IEA

Further genes annotated to more specific terms (3):
CLYBL HMGCS1 HMGCS2
